Organism: Mus musculus
Source: Gene Ontology annotations
Aspect: molecular function
Evidence codes: IBA biological aspect of ancestor; IDA direct assay; IEA electronic annotation; ISO sequence orthology; ISS sequence or structural similarity; NAS non-traceable author statement

Genes annotated directly (12):
- Ccnd3 (cyclin D3): enables, IDA PMID:12130539
- Ccnh (cyclin H): enables, ISS PMID:11319144
- Ccnk (cyclin K): enables, ISO PMID:9632813
- Cdk1 (cyclin dependent kinase 1): enables, IDA PMID:22405274; IEA; ISS; IBA; 1 more
- Cdk11b (cyclin dependent kinase 11B): enables, IEA; ISS; ISO
- Cdk14 (cyclin dependent kinase 14): enables, IEA; ISS; IBA; ISO
- Cdk2 (cyclin dependent kinase 2): enables, IDA PMID:12970171; IDA PMID:12970760; IEA; IBA; 1 more
- Cdk4 (cyclin dependent kinase 4): enables, IDA PMID:12970171; IDA PMID:12970760; IEA; IBA; 1 more
- Cdk5 (cyclin dependent kinase 5): enables, ISS; IBA; ISO
- Cdk6 (cyclin dependent kinase 6): enables, IEA; IBA; ISO
- Cdk7 (cyclin dependent kinase 7): enables, IEA; IBA; ISO; ISS PMID:11319144
- Cdk9 (cyclin dependent kinase 9): enables, IEA; IBA; ISO

Genes annotated directly: enables, IEA (11):
Cdkl2, Cdkl1, Cdk12, Cdk10, Vrk3, Cdkl4, Cdkl3, Cdk20, Mok, Cdk13, Cdkl5

Genes annotated directly: enables, IEA; IBA (6):
Cdk18, Cdk19, Cdk16, Cdk17, Cdk15, Cdk8

Complexes and other annotated entities (5):
- Cyclin L1-CDK11B(p110) complex: enables, NAS PMID:23178491
- Cyclin L1-CDK11B(p58) complex: enables, NAS PMID:2217177
- Cyclin L2-CDK11B(p110) complex: enables, NAS PMID:23178491
- Cyclin L2-CDK11B(p58) complex: enables, NAS PMID:2217177
- Cyclin M-CDK10 complex: enables, ISS

GO term: cyclin-dependent protein serine/threonine kinase activity
Cyclin-dependent catalysis of the reactions: ATP + protein serine = ADP + protein serine phosphate, and ATP + protein threonine = ADP + protein threonine phosphate.
Identifier: GO:0004693
Synonyms: CDK activity; CDK, catalytic subunit activity; cyclin-dependent protein kinase, intrinsic catalyst activity
Parent terms: is a protein serine/threonine kinase activity; is a cyclin-dependent protein kinase activity
